# epithelial fluid transport

Organism: Canis lupus familiaris
Source: Gene Ontology annotations
Aspect: biological process
Evidence codes: IEA electronic annotation

The directed movement of fluid across epithelia.

Genes annotated directly (2):
- AHCYL1 (adenosylhomocysteinase like 1): involved in, IEA
- CLDN18 (claudin 18): involved in, IEA

Further genes annotated to more specific terms (3):
- PKP1 (plakophilin 1)
- CFTR (CF transmembrane conductance regulator)
- AQP1 (aquaporin 1)

Identifier: GO:0042045
Parent terms: is a fluid transport; is a transepithelial transport
Child terms with annotated genes: transepithelial water transport (3)
